TRN-GTT2-1 (Homo sapiens): relations recorded in curated interaction databases

TRN-GTT2-1 interacts with HNRNPD (BioGRID) [PMID 9632798]; NUP153 (BioGRID) [PMID 10202161].